Organism: Homo sapiens
Source: Enrichr library Rummagene signatures
Set type: gene sets mined from supplementary tables of open-access papers
Resource: https://rummagene.com/

Labelled up (30):
ACE, ACTG2, ACTR1A, AGFG1, AP2M1, ARF1, ASAH1, CAPZB, CD63, CD68, CTSA, CTSB, ECI2, EXOC7, FOS, GALC, GBA1, GLA, LGALS3, M6PR, MCOLN1, NPC2, PECAM1, RAB10, RAB7A,
RAC1, RHEB, SCARB2, SGPL1, VCP

Gene set: PMC9730246-Table 2.xlsx-Hub genes-CON Val Up
Study: PMC9730246
